microRNA set: NSUN3
Species: Homo sapiens
Database: miEAA, NPInter mature

microRNAs (15):
hsa-miR-103a-2-5p hsa-miR-141-3p hsa-miR-15b-5p hsa-miR-16-1-3p hsa-miR-185-3p hsa-miR-188-3p hsa-miR-195-3p hsa-miR-200a-5p hsa-miR-362-5p hsa-miR-369-3p hsa-miR-424-5p hsa-miR-497-3p hsa-miR-503-3p hsa-miR-6866-3p hsa-miR-9-3p
